Organism: Mus musculus
Source: miEAA, miRBase Seed family mature

microRNAs (1):
mmu-miR-1947-5p

microRNA set: GGACGAG
